Organism: Danio rerio
Source: Gene Ontology annotations
Aspect: biological process
Evidence codes: IBA biological aspect of ancestor

Genes annotated directly (2):
- cpt1aa: involved in, IBA
- cpt1b: involved in, IBA

Further genes annotated to more specific terms (7):
- aldh9a1a.1 (aldehyde dehydrogenase 9 family, member A1a, tandem duplicate 1)
- aldh9a1b (aldehyde dehydrogenase 9 family, member A1b)
- bbox1 (gamma-butyrobetaine hydroxylase 1)
- cratb
- slc25a47a (solute carrier family 25 member 47a)
- slc25a47b (solute carrier family 25 member 47b)
- tmlhe (trimethyllysine hydroxylase, epsilon)

GO term: carnitine metabolic process
The chemical reactions and pathways involving carnitine (hydroxy-trimethyl aminobutyric acid), a compound that participates in the transfer of acyl groups across the inner mitochondrial membrane.
Identifier: GO:0009437
Synonyms: carnitine metabolism; vitamin Bt metabolic process; vitamin Bt metabolism
Parent terms: is a amino-acid betaine metabolic process
Child terms with annotated genes: carnitine metabolic process, CoA-linked (1); carnitine biosynthetic process (6)
